Organism: Canis lupus familiaris
Source: Gene Ontology annotations
Aspect: biological process
Evidence codes: IEA electronic annotation

Genes annotated directly (2):
- SLC1A1 (solute carrier family 1 member 1): involved in, IEA
- QRFP (pyroglutamylated RFamide peptide): involved in, IEA

GO term: grooming behavior
The specific behavior of an organism relating to grooming, cleaning and brushing to remove dirt and parasites.
Identifier: GO:0007625
Synonyms: grooming behaviour
Parent terms: is a behavior
